Organism: Homo sapiens
Source: Enrichr library DisGeNET
Set type: genes associated with a disease
Resource: https://www.disgenet.org

Genes (13):
ATF6, CNTF, PDE6C, FRMD7, PLXNA2, PNPLA6, PDE6H, GNAQ, PAX6, CNGA3, GNAT2, LIFR, CNGB3

Gene list: Achromatopsia 1
